Set: GOBP_CARDIAC_MUSCLE_TISSUE_MORPHOGENESIS
Species: Homo sapiens
Database: MSigDB 2026.2.Hs, GO biological process
Description: cardiac muscle tissue morphogenesis
Exact source: GO:0055008

Members (48):
TNNT2, TCAP, MYBPC3, MYLK2, ENG, BMP2, DLL4, BMPR1A, MYH6, TGFBR1, EDNRA, NKX2-5, TPM1, FKBP1A, RBPJ, NOTCH1, FGFR2, ACTC1, PROX1, LRP2, MYL2, S1PR1, TNNC1, HAND1, FOXH1,
BMP10, PKP2, NRG1, TGFBR3, ZFPM1, DSP, TGFB2, MYH7, ANKRD1, ISL1, MYL3, NOG, ZFPM2, SMAD4, RYR2, TBX20, TTN, MIR195, TGFB1, SMAD7, MED1, POU4F1, TNNI3
